GO term: vagina development
Species: Rattus norvegicus
Database: Gene Ontology annotations
Description: The reproductive developmental process whose specific outcome is the progression of the vagina over time, from its formation to the mature structure.
Identifier: GO:0060068
Parent terms: is a female genitalia development
Aspect: biological process
Evidence codes: IEA electronic annotation; IMP mutant phenotype; ISO sequence orthology; ISS sequence or structural similarity

Genes annotated directly (4):
- Lhx1 (LIM homeobox 1): involved in, ISS; IEA; ISO
- Lrp2 (LDL receptor related protein 2): involved in, ISS; ISO
- Rbp4 (retinol binding protein 4): involved in, ISO
- Tacr3 (tachykinin receptor 3): involved in, IMP PMID:24863620

Genes annotated directly: acts upstream of or within, ISO (8):
- Esr2 (estrogen receptor 2)
- Wnt5a (Wnt family member 5A)
- Axl (Axl receptor tyrosine kinase)
- Bak1 (BCL2-antagonist/killer 1)
- Bax (BCL2 associated X, apoptosis regulator)
- Tyro3 (TYRO3 protein tyrosine kinase)
- Esr1 (estrogen receptor 1)
- Mertk (MER proto-oncogene, tyrosine kinase)
